Gene list: positive regulation of neuron apoptotic process
Species: Homo sapiens
Database: Harmonizome dataset GO Biological Process Annotations 2015
Description: Any process that activates or increases the frequency, rate or extent of cell death of neurons by apoptotic process. (Gene Ontology, GO_0043525)
Link: http://amigo.geneontology.org/amigo/term/GO:0043525
Set type: biological process

Genes (47):
- PRKN (parkin RBR E3 ubiquitin protein ligase)
- ASCL1 (achaete-scute family bHLH transcription factor 1)
- FASLG (Fas ligand)
- GRIK5 (glutamate ionotropic receptor kainate type subunit 5)
- TP53 (tumor protein p53)
- CASP2 (caspase 2)
- PMAIP1 (phorbol-12-myristate-13-acetate-induced protein 1)
- AGRN (agrin)
- JUN (Jun proto-oncogene, AP-1 transcription factor subunit)
- SRPK2 (SRSF protein kinase 2)
- PCSK9 (proprotein convertase subtilisin/kexin type 9)
- GRIK2 (glutamate ionotropic receptor kainate type subunit 2)
- UBE2M (ubiquitin conjugating enzyme E2 M)
- NF1 (neurofibromin 1)
- NQO1 (NAD(P)H quinone dehydrogenase 1)
- MAP3K11 (mitogen-activated protein kinase kinase kinase 11)
- CDK5R1 (cyclin dependent kinase 5 regulatory subunit 1)
- FBXW7 (F-box and WD repeat domain containing 7)
- BCL2L11 (BCL2 like 11)
- EGR1 (early growth response 1)
- TNFRSF1A (TNF receptor superfamily member 1A)
- CCL3 (C-C motif chemokine ligand 3)
- PAK3 (p21 (RAC1) activated kinase 3)
- MAP2K7 (mitogen-activated protein kinase kinase 7)
- TFAP2B (transcription factor AP-2 beta)
- CASP9 (caspase 9)
- CASP3 (caspase 3)
- ITGA1 (integrin subunit alpha 1)
- NR3C1 (nuclear receptor subfamily 3 group C member 1)
- TFAP2A (transcription factor AP-2 alpha)
- CDC42 (cell division cycle 42)
- MCL1 (MCL1 apoptosis regulator, BCL2 family member)
- BAX (BCL2 associated X, apoptosis regulator)
- ATF4 (activating transcription factor 4)
- MUSK (muscle associated receptor tyrosine kinase)
- ATM (ATM serine/threonine kinase)
- TGFB2 (transforming growth factor beta 2)
- FOXO3 (forkhead box O3)
- EPHA7 (EPH receptor A7)
- TNF (tumor necrosis factor)
- DDIT3 (DNA damage inducible transcript 3)
- RAPSN (receptor associated protein of the synapse)
- CDC34 (cell division cycle 34, ubiquitin conjugating enzyme)
- CDK5 (cyclin dependent kinase 5)
- MAP2K4 (mitogen-activated protein kinase kinase 4)
- FGFR3 (fibroblast growth factor receptor 3)
- NCF2 (neutrophil cytosolic factor 2)
